# lateral dorsal aorta

Organism: Danio rerio
Source: Alliance of Genome Resources curated wild-type expression
Aspect: zebrafish anatomy

Connect the outflow of the aortic arches to the dorsal aorta. The place where the lateral dorsal aorta fuse is called the radix of the aorta.

Genes expressed here (24):
- acta2 (actin alpha 2, smooth muscle): (Larval:Protruding-mouth, RNA in situ) PMID:19539756
- acvrl1 (activin A receptor like type 1): (Hatching:Long-pec, RNA in situ) PMID:38727966; (Pharyngula:Prim-25, RNA in situ) PMID:21389051; 8 more
- bmper (BMP binding endothelial regulator): (Hatching:Long-pec, RNA in situ) PMID:17618647; (Pharyngula:Prim-5, RNA in situ) PMID:17618647
- calcrla (calcitonin receptor like receptor a): (Pharyngula:Prim-5, RNA in situ) PMID:18326814
- cdh5 (cadherin 5): (Pharyngula:Prim-15, RNA in situ) PMID:17531218; (Hatching:Long-pec, RNA in situ) PMID:16719917; 1 more
- cxcr4a (C-X-C motif chemokine receptor 4a): (Pharyngula:Prim-15, RNA in situ) PMID:21429985; (Pharyngula:Prim-5, RNA in situ) PMID:19797767; 2 more
- cyp1a (cytochrome P450, family 1, subfamily A): (Hatching:Long-pec, RNA in situ) PMID:28817646
- dab2 (DAB adaptor protein 2): (Pharyngula:Prim-5, RNA in situ) PMID:21429985; (Pharyngula:Prim-15, RNA in situ) PMID:21429985
- dll4 (delta like canonical Notch ligand 4): (Pharyngula:Prim-25, RNA in situ) PMID:25969392
- edn1 (endothelin 1): (Pharyngula:Prim-25, RNA in situ) PMID:21389051
- efnb2a (ephrin B2a): (Pharyngula:Prim-5, RNA in situ) PMID:20156556; (Pharyngula:Prim-25, RNA in situ) PMID:25969392
- erg (ETS transcription factor ERG): (Pharyngula:Prim-15, RNA in situ) PMID:19027849
- flt1 (fms related receptor tyrosine kinase 1): (Pharyngula:Prim-5, RNA in situ) PMID:17722983
- hey2 (hes related family bHLH transcription factor with YRPW motif 2): (Pharyngula:Prim-25, RNA in situ) PMID:25969392
- kdr (kinase insert domain receptor (a type III receptor tyrosine kinase)): (Pharyngula:Prim-5, RNA in situ) PMID:16617120
- kdrl (kinase insert domain receptor like): (Pharyngula:Prim-5, RNA in situ) PMID:19797767; (Hatching:Long-pec, RNA in situ) PMID:16753140
- lrp1aa (low density lipoprotein receptor-related protein 1Aa): (Pharyngula:Prim-5, RNA in situ) PMID:22777006
- mcamb (melanoma cell adhesion molecule b): (Pharyngula:Prim-5, RNA in situ)
- ptprb (protein tyrosine phosphatase receptor type b): (Pharyngula:Prim-5, RNA in situ) PMID:23251467
- sox7 (SRY-box transcription factor 7): (Hatching:Long-pec, RNA in situ) PMID:38727966
- sulf1 (sulfatase 1): (Hatching:Long-pec, RNA in situ) PMID:23959107
- tagln (transgelin): (Larval:Protruding-mouth, RNA in situ) PMID:19539756
- tie1 (tyrosine kinase with immunoglobulin-like and EGF-like domains 1): (Pharyngula:Prim-25, RNA in situ) PMID:30067987; (Pharyngula:Prim-25, RNA in situ) PMID:12050147
- vegfc (vascular endothelial growth factor c): (Pharyngula:Prim-5, RNA in situ) PMID:16617120

Identifier: ZFA:0001054
Synonyms: LDA
Parent terms: is a artery
